# macrophage chemotaxis

Organism: Danio rerio
Source: FishEnrichr library Phenotype GeneRIF Predicted zscore
Set type: genes predicted for the term from their co-expression with genes already linked to it

Genes (72):
aicda, aldh8a1, arl6ip1, avpr1ab, ca8, cap1, caspa, cebp1, cebpa, cxcl11.8, cxcr2, cxcr3.1, cxcr4b, cyp19a1a, dlx2a, dnaaf11, elocb, emx3, en1a, fgf23, fgf5, fignl1, fli1rs, gadd45aa, gcgrb,
ghsra, gpr183a, gpr84, havcr1, hcrt, ifng1, ifng1r, il1b, irf7, kcnip3b, lyn, marchf8, mef2cb, mfng, mmp25b, mpeg1.1, mpx, mstna, mtmr8, nme2b.1, npsn, osr2, p2rx3a, pik3cd, pmaip1,
ponzr1, prkd1, prune2, pth4, rac2, rap1b, runx3, scinlb, scube1, selp, slc7a7, spi1b, stat5a, syk, tafazzin, tfpi2, tlr1, tnfa, tnfb, tnfrsf1a, tnni1a, wasb
